Organism: Mus musculus
Source: Alliance of Genome Resources curated wild-type expression
Aspect: anatomical structure

Genes expressed here (2):
- Adgrl2 (adhesion G protein-coupled receptor L2): (TS22, RNA in situ) PMID:42105753
- Tenm3 (teneurin transmembrane protein 3): (TS22, RNA in situ) PMID:42105753

Structure: L6 dorsal root ganglion
Identifier: EMAPA:25169
Parent terms: is a lumbar dorsal root ganglion
